microRNA set: regulation of Golgi organization (GO:1903358)
Species: Homo sapiens
Database: miEAA, GO Annotations indirect mature

microRNAs (421):
hsa-let-7a-5p, hsa-let-7b-5p, hsa-miR-1-3p, hsa-miR-100-5p, hsa-miR-101-3p, hsa-miR-103a-2-5p, hsa-miR-103a-3p, hsa-miR-10a-5p, hsa-miR-10b-3p, hsa-miR-10b-5p, hsa-miR-1184, hsa-miR-1206, hsa-miR-1236-5p, hsa-miR-1238-5p, hsa-miR-124-3p, hsa-miR-1245a, hsa-miR-1245b-5p, hsa-miR-1266-5p, hsa-miR-1270, hsa-miR-1273h-5p, hsa-miR-1277-5p, hsa-miR-1285-3p, hsa-miR-129-5p, hsa-miR-1293, hsa-miR-1295b-3p,
hsa-miR-1297, hsa-miR-1299, hsa-miR-1303, hsa-miR-1305, hsa-miR-130a-3p, hsa-miR-130b-3p, hsa-miR-132-3p, hsa-miR-1321, hsa-miR-139-3p, hsa-miR-139-5p, hsa-miR-141-5p, hsa-miR-142-3p, hsa-miR-143-3p, hsa-miR-144-3p, hsa-miR-145-5p, hsa-miR-1470, hsa-miR-149-3p, hsa-miR-153-3p, hsa-miR-153-5p, hsa-miR-155-5p, hsa-miR-15a-5p, hsa-miR-15b-5p, hsa-miR-16-5p, hsa-miR-181b-5p, hsa-miR-1827,
hsa-miR-186-5p, hsa-miR-190a-3p, hsa-miR-1910-3p, hsa-miR-192-5p, hsa-miR-193b-3p, hsa-miR-195-5p, hsa-miR-1976, hsa-miR-19a-3p, hsa-miR-19b-3p, hsa-miR-200b-3p, hsa-miR-200c-3p, hsa-miR-203a-3p, hsa-miR-2053, hsa-miR-21-5p, hsa-miR-211-3p, hsa-miR-214-3p, hsa-miR-218-2-3p, hsa-miR-219a-1-3p, hsa-miR-22-3p, hsa-miR-222-3p, hsa-miR-223-5p, hsa-miR-224-5p, hsa-miR-25-5p, hsa-miR-2682-5p, hsa-miR-26a-5p,
hsa-miR-26b-3p, hsa-miR-26b-5p, hsa-miR-297, hsa-miR-301a-3p, hsa-miR-301b-3p, hsa-miR-302a-5p, hsa-miR-302c-5p, hsa-miR-3064-3p, hsa-miR-30a-5p, hsa-miR-30b-3p, hsa-miR-30b-5p, hsa-miR-30c-1-3p, hsa-miR-30c-2-3p, hsa-miR-30c-5p, hsa-miR-30d-5p, hsa-miR-30e-5p, hsa-miR-3121-3p, hsa-miR-3122, hsa-miR-3124-3p, hsa-miR-3129-3p, hsa-miR-3133, hsa-miR-3142, hsa-miR-3160-3p, hsa-miR-3163, hsa-miR-3165,
hsa-miR-3182, hsa-miR-3187-5p, hsa-miR-3192-5p, hsa-miR-32-5p, hsa-miR-329-3p, hsa-miR-335-3p, hsa-miR-339-5p, hsa-miR-33a-3p, hsa-miR-33a-5p, hsa-miR-34b-5p, hsa-miR-3606-3p, hsa-miR-3613-3p, hsa-miR-3614-3p, hsa-miR-3614-5p, hsa-miR-3616-5p, hsa-miR-3618, hsa-miR-3619-5p, hsa-miR-362-3p, hsa-miR-363-5p, hsa-miR-3650, hsa-miR-3659, hsa-miR-3662, hsa-miR-3663-5p, hsa-miR-3664-5p, hsa-miR-3665,
hsa-miR-3666, hsa-miR-3667-3p, hsa-miR-3668, hsa-miR-3672, hsa-miR-3680-3p, hsa-miR-3689a-3p, hsa-miR-3689b-3p, hsa-miR-3689c, hsa-miR-3689d, hsa-miR-369-3p, hsa-miR-370-3p, hsa-miR-374a-5p, hsa-miR-374b-5p, hsa-miR-374c-3p, hsa-miR-374c-5p, hsa-miR-377-5p, hsa-miR-383-3p, hsa-miR-3913-5p, hsa-miR-3929, hsa-miR-3934-3p, hsa-miR-3936, hsa-miR-3941, hsa-miR-3976, hsa-miR-410-3p, hsa-miR-423-3p,
hsa-miR-424-5p, hsa-miR-425-5p, hsa-miR-4252, hsa-miR-4270, hsa-miR-4273, hsa-miR-4277, hsa-miR-4287, hsa-miR-429, hsa-miR-4295, hsa-miR-432-5p, hsa-miR-4421, hsa-miR-4433a-3p, hsa-miR-4434, hsa-miR-4441, hsa-miR-4455, hsa-miR-4465, hsa-miR-4478, hsa-miR-448, hsa-miR-4482-3p, hsa-miR-4483, hsa-miR-4487, hsa-miR-4495, hsa-miR-449c-5p, hsa-miR-4506, hsa-miR-450a-1-3p,
hsa-miR-450b-5p, hsa-miR-4516, hsa-miR-4518, hsa-miR-452-3p, hsa-miR-4520-3p, hsa-miR-4522, hsa-miR-4524a-3p, hsa-miR-4524a-5p, hsa-miR-4524b-5p, hsa-miR-4531, hsa-miR-4537, hsa-miR-454-3p, hsa-miR-455-3p, hsa-miR-4635, hsa-miR-4638-3p, hsa-miR-4645-3p, hsa-miR-4649-3p, hsa-miR-4651, hsa-miR-4652-3p, hsa-miR-4658, hsa-miR-4667-3p, hsa-miR-4668-5p, hsa-miR-4677-5p, hsa-miR-4680-5p, hsa-miR-4684-5p,
hsa-miR-4685-3p, hsa-miR-4691-5p, hsa-miR-4715-3p, hsa-miR-4722-5p, hsa-miR-4728-5p, hsa-miR-4732-5p, hsa-miR-4733-5p, hsa-miR-4736, hsa-miR-4739, hsa-miR-4756-5p, hsa-miR-4758-5p, hsa-miR-4761-5p, hsa-miR-4765, hsa-miR-4768-3p, hsa-miR-4770, hsa-miR-4776-3p, hsa-miR-4782-5p, hsa-miR-4786-3p, hsa-miR-4786-5p, hsa-miR-4789-3p, hsa-miR-4789-5p, hsa-miR-4795-5p, hsa-miR-484, hsa-miR-485-5p, hsa-miR-487a-5p,
hsa-miR-487b-5p, hsa-miR-490-3p, hsa-miR-493-3p, hsa-miR-497-5p, hsa-miR-498-5p, hsa-miR-5007-3p, hsa-miR-500a-5p, hsa-miR-5011-5p, hsa-miR-503-5p, hsa-miR-505-3p, hsa-miR-507, hsa-miR-5088-3p, hsa-miR-511-3p, hsa-miR-513a-3p, hsa-miR-513c-3p, hsa-miR-515-5p, hsa-miR-516b-5p, hsa-miR-5189-5p, hsa-miR-5193, hsa-miR-5195-5p, hsa-miR-519a-3p, hsa-miR-519b-3p, hsa-miR-519c-3p, hsa-miR-519d-5p, hsa-miR-519e-5p,
hsa-miR-539-5p, hsa-miR-548a-3p, hsa-miR-548aa, hsa-miR-548ac, hsa-miR-548ap-3p, hsa-miR-548ar-3p, hsa-miR-548av-5p, hsa-miR-548az-3p, hsa-miR-548bb-3p, hsa-miR-548c-3p, hsa-miR-548d-3p, hsa-miR-548e-3p, hsa-miR-548f-3p, hsa-miR-548h-3p, hsa-miR-548k, hsa-miR-548n, hsa-miR-548t-3p, hsa-miR-548z, hsa-miR-555, hsa-miR-556-3p, hsa-miR-557, hsa-miR-558, hsa-miR-5582-3p, hsa-miR-5583-5p, hsa-miR-5584-3p,
hsa-miR-5585-3p, hsa-miR-5586-3p, hsa-miR-561-3p, hsa-miR-567, hsa-miR-5680, hsa-miR-5683, hsa-miR-5692b, hsa-miR-5692c, hsa-miR-5695, hsa-miR-5697, hsa-miR-5699-3p, hsa-miR-5703, hsa-miR-5706, hsa-miR-571, hsa-miR-573, hsa-miR-574-5p, hsa-miR-582-5p, hsa-miR-584-5p, hsa-miR-586, hsa-miR-590-3p, hsa-miR-593-3p, hsa-miR-603, hsa-miR-608, hsa-miR-6086, hsa-miR-6088,
hsa-miR-6089, hsa-miR-612, hsa-miR-6131, hsa-miR-6134, hsa-miR-615-3p, hsa-miR-620, hsa-miR-627-3p, hsa-miR-633, hsa-miR-642a-5p, hsa-miR-646, hsa-miR-649, hsa-miR-6499-3p, hsa-miR-6500-3p, hsa-miR-6501-3p, hsa-miR-6504-3p, hsa-miR-6510-5p, hsa-miR-6511a-5p, hsa-miR-6513-3p, hsa-miR-6513-5p, hsa-miR-6516-3p, hsa-miR-6516-5p, hsa-miR-655-3p, hsa-miR-658, hsa-miR-660-3p, hsa-miR-665,
hsa-miR-670-3p, hsa-miR-6716-5p, hsa-miR-6721-5p, hsa-miR-6732-3p, hsa-miR-6732-5p, hsa-miR-6734-3p, hsa-miR-6739-3p, hsa-miR-6740-3p, hsa-miR-6745, hsa-miR-6747-5p, hsa-miR-6748-5p, hsa-miR-6749-3p, hsa-miR-675-3p, hsa-miR-6752-5p, hsa-miR-6754-5p, hsa-miR-6756-3p, hsa-miR-6756-5p, hsa-miR-6758-5p, hsa-miR-6766-5p, hsa-miR-6768-3p, hsa-miR-6769a-5p, hsa-miR-6769b-5p, hsa-miR-6779-5p, hsa-miR-6780a-5p, hsa-miR-6785-5p,
hsa-miR-6786-3p, hsa-miR-6788-5p, hsa-miR-6790-5p, hsa-miR-6792-3p, hsa-miR-6799-5p, hsa-miR-6808-5p, hsa-miR-6818-3p, hsa-miR-6819-3p, hsa-miR-6832-5p, hsa-miR-6838-5p, hsa-miR-6840-3p, hsa-miR-6842-5p, hsa-miR-6843-3p, hsa-miR-6844, hsa-miR-6848-3p, hsa-miR-6849-3p, hsa-miR-6851-5p, hsa-miR-6853-3p, hsa-miR-6854-5p, hsa-miR-6856-5p, hsa-miR-6860, hsa-miR-6864-3p, hsa-miR-6865-3p, hsa-miR-6867-5p, hsa-miR-6868-3p,
hsa-miR-6877-3p, hsa-miR-6880-5p, hsa-miR-6882-5p, hsa-miR-6883-5p, hsa-miR-6884-3p, hsa-miR-6884-5p, hsa-miR-6893-3p, hsa-miR-6893-5p, hsa-miR-6895-3p, hsa-miR-7-5p, hsa-miR-7106-5p, hsa-miR-7109-3p, hsa-miR-7110-3p, hsa-miR-7110-5p, hsa-miR-7113-5p, hsa-miR-7154-5p, hsa-miR-7156-3p, hsa-miR-7156-5p, hsa-miR-7159-3p, hsa-miR-7160-5p, hsa-miR-758-5p, hsa-miR-761, hsa-miR-769-5p, hsa-miR-7843-3p, hsa-miR-7844-5p,
hsa-miR-7846-3p, hsa-miR-7847-3p, hsa-miR-7851-3p, hsa-miR-7852-3p, hsa-miR-7977, hsa-miR-8054, hsa-miR-8055, hsa-miR-8060, hsa-miR-8079, hsa-miR-8081, hsa-miR-8084, hsa-miR-8485, hsa-miR-873-5p, hsa-miR-887-5p, hsa-miR-889-3p, hsa-miR-922, hsa-miR-92a-3p, hsa-miR-92b-3p, hsa-miR-92b-5p, hsa-miR-940, hsa-miR-99b-5p
